Organism: Drosophila melanogaster
Source: Gene Ontology annotations
Aspect: cellular component
Further genes annotated only to more specific terms: 592
Evidence codes: IBA biological aspect of ancestor; IDA direct assay; IEA electronic annotation

Genes annotated directly (3):
- Actn (alpha actinin): is active in, IBA | located in, IEA
- beta-Spec (beta Spectrin): is active in, IBA | located in, IEA
- Atg9 (Autophagy-related 9): located in, IDA PMID:24268699

Genes annotated directly: located in, IEA (19):
C901 CASK Creld dlg1 drpr dsd ena Fak LanB1 Megf8 metro Pak Patj sdt shot trol vari veli wb

Genes annotated directly: is active in, IBA (4):
Schip1, kst, Dys, alpha-Spec

GO term: cell junction
A cellular component that forms a specialized region of connection between two or more cells, or between a cell and the extracellular matrix, or between two membrane-bound components of a cell, such as flagella.
Identifier: GO:0030054
Parent terms: is a cellular anatomical structure
Child terms with annotated genes: synapse (445); anchoring junction (193)
